Phenotype: chemical compound accumulation: increased (inositol phosphoceramide)
Species: Saccharomyces cerevisiae S288C
Database: Saccharomyces Genome Database phenotype annotations
Parent terms: is a chemical compound accumulation: increased

Genes whose perturbation gives this phenotype (1):
- CSG2 (mannosylinositol phosphorylceramide synthase regulatory subunit): null, classical genetics PMID:12954640
